positive regulation of small GTPase mediated signal transduction
Homo sapiens, miEAA, miRPathDB GO Biological process mature

microRNAs (13):
- hsa-miR-126-3p
- hsa-miR-135a-5p
- hsa-miR-146a-5p
- hsa-miR-200b-3p
- hsa-miR-200c-3p
- hsa-miR-204-5p
- hsa-miR-29a-3p
- hsa-miR-29b-1-5p
- hsa-miR-29b-3p
- hsa-miR-326
- hsa-miR-34a-5p
- hsa-miR-365a-3p
- hsa-miR-429
